microRNA set: parallel fiber (GO:1990032)
Species: Mus musculus
Database: miEAA, GO Annotations indirect mature

microRNAs (7):
mmu-miR-149-5p mmu-miR-466d-5p mmu-miR-466i-5p mmu-miR-466k mmu-miR-466l-5p mmu-miR-883a-5p mmu-miR-9-5p
